Organism: Xenopus tropicalis
Source: Alliance of Genome Resources disease annotations
Evidence codes: IEA electronic annotation

Associated genes (1):
- mecp2 (methyl-CpG binding protein 2): implicated via orthology, IEA based on MECP2 (Hsa)

Disease: severe congenital encephalopathy due to MECP2 mutation
A brain disease characterized by severe neonatal encephalopathy, developmental delay, and microcephaly that has material basis in hemizygous mutation in the MECP2 gene on chromosome Xq28.
Identifier: DOID:0111932
Synonyms: MECP2-related severe neonatal encephalopathy; neonatal severe encephalopathy; neonatal severe encephalopathy due to MECP2 mutation; neonatal severe encephalopathy due to MECP2 mutations; severe neonatal-onset encephalopathy with microcephaly
Parent terms: is a X-linked recessive disease; is a physical disorder; is a X-Linked Intellectual Developmental Disorders
